Set: MLLT10
Organism: Homo sapiens
Source: Harmonizome dataset MSigDB Cancer Gene Co-expression Modules
Set type: co-expressed gene
Association: gene-gene associations by co-expression of genes across collections of microarray samples
Measurement: gene expression by microarray or RNA-seq
myeloid/lymphoid or mixed-lineage leukemia (trithorax homolog, Drosophila); translocated to, 10. This gene encodes a transcription factor and has been identified as a partner gene involved in several chromosomal rearrangements resulting in various leukemias. Multiple transcript variants encoding different isoforms have been found for this gene. [provided by RefSeq, Sep 2010] (NCBI Entrez Gene Database, 8028)
Link: http://www.broadinstitute.org/gsea/msigdb/cards/MORF_MLLT10

Genes (304):
CYP2E1, NR1I2, ELAVL2, NOS2, GABRB2, RNF24, PPM1E, ABCB1, ATXN3, AMOT, F2RL1, COL8A1, KRR1, AOC4P, SULT2B1, KRT86, CHST1, POLR1HASP, NFX1, POLR2K, PIK3C2A, NXPE3, CAMK4, OR10H3, CD8A,
PTPRB, R3HCC1L, MYH2, PLPPR4, ATF2, PHLDB1, FRY, RUNX2, TMEM11, B3GNT3, PAXIP1, MGA, MYT1, DDX52, FAS, HNF1A, JADE3, TENM4, RAD51D, P2RY10, COLGALT2, TRIM24, CTRL, CLCN3, GRIK5,
CACNA2D1, RORB, GUCY2F, ARL3, MAGEA9, NEB, FOSL1, ERC1, FGF18, PART1, ZNF132, NPAS2, CCL16, MASP2, MDM2, TTTY1, TPD52L1, AQP7, IL13RA1, LORICRIN, LECT2, ADCY3, CDYL, BARX2, BMP10,
LGI1, TNK1, RPS6KA5, FLRT2, CELA2B, MAGEA8, FGF2, TFDP2, GPR15, GNG4, KRT33A, NOL4, POU6F1, COX6A2, GPR19, LILRA1, CCR3, GRIK1, PAX6, ABO, FNTB, TSPAN2, SLC6A2, BRCA1, CPB2,
SLC33A1, SERPINA4, FBXL4, POLR3F, PIK3CB, POU6F2, ITIH3, COL14A1, RBMXL1, F2RL3, BCL2L11, SPATA2, GPR18, BRWD1, WBP4, USP20, CYP11A1, CXCL5, IFNA10, CNTN6, SPA17, MSH3, PLEKHB1, IL16, CALN1,
ZNF202, GLRA3, KRT34, NFAT5, ZP2, TANC2, FLJ16124, FZD5, NOVA1, NPFF, TPD52, ATP8B1, SPAG11B, COQ7, SPRR2C, PGM3, MAP3K1, DNAJC16, TACC2, MINDY2, CACNB1, DRD1, EDIL3, CRHR1, PDE6A,
ZBTB14, CADM4, HSD3B2, SLC15A1, SCN7A, EPHB2, FAM13A, ZNF157, PCM1, IFNA2, KRT2, CDC73, GHRHR, DRC3, THPO, NR3C2, C1orf216, BIRC5, B4GALT6, ATP6V0A2, PHF10, PRKCA, RREB1, CTSB, PTEN,
IFNW1, BNIP1, DMPK, TLL1, GPR171, DMD, FUT1, HTR1E, FAM153B, IL7, CPEB3, KDR, OR2B6, IFNA1, TLE1, DKFZP434C153, MFN1, GPATCH8, ATP10B, SLC4A8, PHOX2B, STAC, ST8SIA1, DNAJC22, COL19A1,
ARFGEF2, RUFY3, ZNF141, ZBTB33, LDB3, CHRNB4, RYR3, MLLT10, HOXD4, TBXT, ZNF266, ITGBL1, ELOVL6, KLRC4, GLE1, MPZL1, ADAM20, ERCC4, IFNA14, NHEJ1, GCM1, CYP4F2, TBX19, CDR1, AMMECR1,
PAX9, SLC46A3, EXOC4, S100A5, CMKLR2, ZSCAN26, CEP162, SGCD, ULK2, KCNA5, CDH4, TMEM26, AKAP3, CAMTA1, ABCB10, SUPT3H, SGPL1, ZNF134, PPP2R5B, IL11RA, UBE4B, MSL3, JRKL, PSG1, FSHR,
APOBEC1, SYT5, NTNG2, IPO9, STAG1, DGCR5, PIAS2, GJB5, RB1CC1, DBT, CYP2D6, IGKV7-3, MON2, LRP4, MPP3, ABCC8, OCM, BRD4, TTN, TIE1, PDE4D, FAM110B, NRTN, SULT4A1, SIM2,
MAP2, SURF2, H3C6, SLC22A6, GCA, DDI2, PSD, SLC17A3, DAZL, MUC8, PVR, ZNF33B, BRINP3, SRPK3, HCRTR2, TSSK2, USP46, SMYD3, PAX7, GUCY2C, MC5R, CASP10, ADAMTSL3, SIX6, IL4,
CFH, ZBTB40, ATP4B, RXRG
